Organism: Homo sapiens
Source: Alliance of Genome Resources disease annotations
Further genes annotated only to more specific terms: 1596
Evidence codes: IAGP association of genotype and phenotype; IDA direct assay; IEA electronic annotation; IEP expression pattern; IMP mutant phenotype

Associated genes (112):
- ACKR1 (atypical chemokine receptor 1 (Duffy blood group)): marker, IEP PMID:11012889
- ACVR2B (activin A receptor type 2B): implicated, IMP PMID:27732750
- APOA1 (apolipoprotein A1): marker, IEP PMID:21730889
- ARRB1 (arrestin beta 1): marker via orthology, IEA based on Arrb1 (Rno)
- ARRB2 (arrestin beta 2): marker via orthology, IEA based on Arrb2 (Rno)
- BAD (BCL2 associated agonist of cell death): marker via orthology, IEA based on Bad (Rno)
- BAG6 (BAG cochaperone 6): implicated, IAGP PMID:25111513
- BAX (BCL2 associated X, apoptosis regulator): marker via orthology, IEA based on Bax (Rno)
- BCL2 (BCL2 apoptosis regulator): marker via orthology, IEA based on Bcl2 (Rno)
- CASP3 (caspase 3): marker via orthology, IEA based on Casp3 (Rno)
- CCL2 (C-C motif chemokine ligand 2): implicated, IAGP PMID:12239249
- CCL3 (C-C motif chemokine ligand 3): marker, IEP PMID:20688906
- CCR5 (C-C motif chemokine receptor 5): marker via orthology, IEA based on Ccr5 (Rno) | marker, IEP PMID:11012889
- CD14 (CD14 molecule): marker via orthology, IEA based on Cd14 (Rno)
- CD4 (CD4 molecule): implicated via orthology, IEA based on Cd4 (Rno)
- CD40 (CD40 molecule): marker, IEP PMID:15221125 | implicated, IMP PMID:14698004 | implicated via orthology, IEA based on Cd40 (Rno)
- CD40LG (CD40 ligand): marker, IEP PMID:10949194; IEP PMID:22948742 | implicated via orthology, IEA based on Cd40lg (Rno)
- CHRNA3 (cholinergic receptor nicotinic alpha 3 subunit): marker via orthology, IEA based on Chrna3 (Rno)
- CHRNB4 (cholinergic receptor nicotinic beta 4 subunit): marker via orthology, IEA based on Chrnb4 (Rno)
- COL1A2 (collagen type I alpha 2 chain): marker, IEP PMID:20150539
- COL3A1 (collagen type III alpha 1 chain): marker, IEP PMID:20150539
- CSF1 (colony stimulating factor 1): marker, IEP PMID:19196448 | marker via orthology, IEA based on Csf1 (Rno)
- CSF1R (colony stimulating factor 1 receptor): implicated via orthology, IEA based on Csf1r (Rno)
- CSF3 (colony stimulating factor 3): marker, IEP PMID:18589159
- CTLA4 (cytotoxic T-lymphocyte associated protein 4): implicated, IAGP PMID:20940051; IMP PMID:14551031; IAGP PMID:22418270 | implicated via orthology, IEA based on Ctla4 (Rno)
- CXCL10 (C-X-C motif chemokine ligand 10): marker, IEP PMID:28245475
- CXCR1 (C-X-C motif chemokine receptor 1): implicated, IAGP PMID:21452410
- CXCR2 (C-X-C motif chemokine receptor 2): implicated via orthology, IEA based on Cxcr2 (Rno)
- DHODH (dihydroorotate dehydrogenase (quinone)): implicated via orthology, IEA based on Dhodh (Rno)
- ECE1 (endothelin converting enzyme 1): implicated via orthology, IEA based on Ece1 (Rno)
- ERN1 (endoplasmic reticulum to nucleus signaling 1): marker via orthology, IEA based on Ern1 (Rno)
- EZH2 (enhancer of zeste 2 polycomb repressive complex 2 subunit): implicated via orthology, IEA based on Ezh2 (Rno)
- FASLG (Fas ligand): marker via orthology, IEA based on Faslg (Rno)
- FCGR2A (Fc gamma receptor IIa): implicated, IDA PMID:10762218
- FOXP3 (forkhead box P3): marker, IEP PMID:17414718
- FTO (FTO alpha-ketoglutarate dependent dioxygenase): implicated, IAGP PMID:30408245
- GFER (growth factor, augmenter of liver regeneration): marker via orthology, IEA based on Gfer (Rno)
- GOT2 (glutamic-oxaloacetic transaminase 2): implicated via orthology, IEA based on Got2 (Rno)
- GP9 (glycoprotein IX platelet): implicated, IDA PMID:23103637
- GSTT1 (glutathione S-transferase theta 1): implicated, IAGP PMID:20348973
- HAVCR1 (hepatitis A virus cellular receptor 1): marker, IEP PMID:23435265
- HAVCR2 (hepatitis A virus cellular receptor 2): marker, IEP PMID:22172823 | marker via orthology, IEA based on Havcr2 (Rno)
- HLA-B (major histocompatibility complex, class I, B): implicated, IMP PMID:9233694
- HLA-DQB1 (major histocompatibility complex, class II, DQ beta 1): implicated via orthology, IEA based on RT1-Bb (Rno)
- HLA-DQB2 (major histocompatibility complex, class II, DQ beta 2): implicated via orthology, IEA based on RT1-Bb (Rno)
- HSPD1 (heat shock protein family D (Hsp60) member 1): marker via orthology, IEA based on Hspd1 (Rno)
- IKBKB (inhibitor of nuclear factor kappa B kinase subunit beta): marker via orthology, IEA based on Ikbkb (Rno)
- IL10 (interleukin 10): implicated, IMP PMID:17275523 | implicated via orthology, IEA based on Il10 (Rno)
- IL13 (interleukin 13): implicated, IMP PMID:17902182 | implicated via orthology, IEA based on Il13 (Rno)
- IL15 (interleukin 15): marker via orthology, IEA based on Il15 (Rno)
- IL17A (interleukin 17A): marker via orthology, IEA based on Il17a (Rno)
- IL18 (interleukin 18): implicated via orthology, IEA based on Il18 (Rno)
- IL18BP (interleukin 18 binding protein): implicated via orthology, IEA based on Il18bp (Rno)
- IL1B (interleukin 1 beta): marker, IEP PMID:8094579 | implicated, IAGP PMID:22663993
- IL1RN (interleukin 1 receptor antagonist): implicated, IDA PMID:9175817
- IL2 (interleukin 2): implicated via orthology, IEA based on Il2 (Rno)
- IL21 (interleukin 21): implicated, IAGP PMID:23656167
- IL5 (interleukin 5): implicated via orthology, IEA based on Il5 (Rno)
- IL7 (interleukin 7): marker via orthology, IEA based on Il7 (Rno)
- IRAK2 (interleukin 1 receptor associated kinase 2): implicated, IAGP
- ITGB3 (integrin subunit beta 3): implicated, IDA PMID:8565280
- KIT (KIT proto-oncogene, receptor tyrosine kinase): marker via orthology, IEA based on Kit (Rno)
- KLRC4-KLRK1 (KLRC4-KLRK1 readthrough): marker via orthology, IEA based on Klrk1 (Rno)
- KLRK1 (killer cell lectin like receptor K1): marker via orthology, IEA based on Klrk1 (Rno)
- LBP (lipopolysaccharide binding protein): marker via orthology, IEA based on Lbp (Rno)
- LGALS9 (galectin 9): implicated via orthology, IEA based on Lgals9l1 (Rno)
- LGALS9B (galectin 9B): implicated via orthology, IEA based on Lgals9l1 (Rno)
- LGALS9C (galectin 9C): implicated via orthology, IEA based on Lgals9l1 (Rno)
- LTA (lymphotoxin alpha): implicated via orthology, IEA based on Lta (Rno)
- MMP3 (matrix metallopeptidase 3): marker, IEP PMID:22845765
- MUC2 (mucin 2, oligomeric mucus/gel-forming): marker via orthology, IEA based on Muc2 (Rno)
- MUC4 (mucin 4, cell surface associated): marker via orthology, IEA based on Muc4 (Rno)
- MYC (MYC proto-oncogene, bHLH transcription factor): implicated via orthology, IEA based on Myc (Rno)
- NFKBIA (NFKB inhibitor alpha): marker via orthology, IEA based on Nfkbia (Rno)
- NOS3 (nitric oxide synthase 3): marker via orthology, IEA based on Nos3 (Rno)
- NPPA (natriuretic peptide A): implicated, IDA PMID:23826817
- NR3C1 (nuclear receptor subfamily 3 group C member 1): implicated, IDA PMID:10959477
- PDCD1 (programmed cell death 1): marker, IEP PMID:21518556
- PDGFD (platelet derived growth factor D): marker via orthology, IEA based on Pdgfd (Rno)
- PDGFRB (platelet derived growth factor receptor beta): implicated via orthology, IEA based on Pdgfrb (Rno)
- PIN1 (peptidylprolyl cis/trans isomerase, NIMA-interacting 1): implicated via orthology, IEA based on Pin1 (Rno)
- PIN1P1 (peptidylprolyl cis/trans isomerase, NIMA-interacting 1 pseudogene 1): implicated via orthology, IEA based on Pin1 (Rno)
- PLAT (plasminogen activator, tissue type): marker, IEP PMID:11423054
- PLAU (plasminogen activator, urokinase): marker, IEP PMID:14531820
- POU2F1 (POU class 2 homeobox 1): implicated via orthology, IEA based on nub (Dme)
- POU2F2 (POU class 2 homeobox 2): implicated via orthology, IEA based on nub (Dme)
- POU2F3 (POU class 2 homeobox 3): implicated via orthology, IEA based on nub (Dme)
- PRRC2A (proline rich coiled-coil 2A): implicated, IAGP PMID:25111513
- PSMB9 (proteasome 20S subunit beta 9): marker via orthology, IEA based on Psmb9 (Rno)
- RAET1E (retinoic acid early transcript 1E): marker via orthology, IEA based on Raet1l (Rno), Raet1ll1 (Rno)
- RAET1G (retinoic acid early transcript 1G): marker via orthology, IEA based on Raet1l (Rno)
- RAET1L (retinoic acid early transcript 1L): marker via orthology, IEA based on Raet1l (Rno)
- RAPGEF3 (Rap guanine nucleotide exchange factor 3): implicated via orthology, IEA based on Rapgef3 (Rno)
- RELA (RELA proto-oncogene, NF-kB subunit): marker via orthology, IEA based on Rela (Rno)
- RELB (RELB proto-oncogene, NF-kB subunit): implicated via orthology, IEA based on Relb (Rno)
- SELL (selectin L): marker, IEP PMID:11095659
- SLC5A7 (solute carrier family 5 member 7): marker via orthology, IEA based on Slc5a7 (Rno)
- SPI1 (Spi-1 proto-oncogene): implicated via orthology, IEA based on Spi1 (Rno)
- STAT4 (signal transducer and activator of transcription 4): implicated, IAGP PMID:21237270
- TBX21 (T-box transcription factor 21): marker via orthology, IEA based on Tbx21 (Rno)
- TBXA2R (thromboxane A2 receptor): implicated via orthology, IEA based on Tbxa2r (Rno)
- TLR2 (toll like receptor 2): marker via orthology, IEA based on Tlr2 (Rno) | implicated, IAGP PMID:20090572 | marker, IEP PMID:20628182
- TLR9 (toll like receptor 9): implicated, IAGP PMID:22251233
- TNF (tumor necrosis factor): marker, IEP PMID:8094579 | marker via orthology, IEA based on Tnf (Rno)
- TNFRSF1B (TNF receptor superfamily member 1B): marker via orthology, IEA based on Tnfrsf1b (Rno) | marker, IEP PMID:19298452
- TPMT (thiopurine S-methyltransferase): implicated, IAGP PMID:24121523
- TPO (thyroid peroxidase): implicated, IDA PMID:19506389
- TRAF2 (TNF receptor associated factor 2): marker via orthology, IEA based on Traf2 (Rno)
- ULBP1 (UL16 binding protein 1): marker via orthology, IEA based on Raet1l (Rno)
- ULBP2 (UL16 binding protein 2): marker via orthology, IEA based on Raet1l (Rno)
- ULBP3 (UL16 binding protein 3): marker via orthology, IEA based on Raet1l (Rno)
- XDH (xanthine dehydrogenase): implicated via orthology, IEA based on Xdh (Rno)

Disease: immune system disease
A disease of anatomical entity that is located in the immune system.
Identifier: DOID:2914
Synonyms: diseases of immune system; Immune Disease; Immune Diseases; Immune Disorder; Immune Disorders; Immune System Diseases
Parent terms: is a disease of anatomical entity; is a Immune & Inflammatory Diseases
Child terms with annotated genes: hypersensitivity reaction disease (91); immune system cancer (285); ICHAD syndrome (1); immunodysregulation with variable immunodeficiency and autoimmunity (1); graft-versus-host disease (39); hemolytic disease of the fetus (5); allergic disease (456); membranoproliferative glomerulonephritis (24); autoimmune disease (886); primary immunodeficiency disease (994); lymphatic system disease (632); Growth Hormone Insensitivity with Immune Dysregulation (2); Thrombocytopenic Purpura (29); Immunoproliferative Disorders (393)
